Organism: Homo sapiens
Source: MSigDB 2026.2.Hs, GO molecular function

Members (8):
ABCA1 ABCB1 ATP10D MFSD2B ATP10A SPNS2 ABCA2 ATP10B

Set: GOMF_SPHINGOLIPID_INTRAMEMBRANE_CARRIER_ACTIVITY
sphingolipid intramembrane carrier activity
Exact source: GO:0046624
